# TNF receptor-associated periodic syndrome

Organism: Xenopus laevis
Source: Alliance of Genome Resources disease annotations
Evidence codes: IEA electronic annotation

An autoinflammatory disease characterized by recurrent fever, abdominal pain, localized tender skin lesions, arthralgia and myalgia associated with skin, joint, ocular and serosal inflammation that has material basis in heterozygous mutation in the TNFRSF1A gene on chromosome 12p13.

Associated genes (2):
- tnfrsf1a.L (TNF receptor superfamily member 1A L homeolog): implicated via orthology, IEA based on TNFRSF1A (Hsa)
- tnfrsf1a.S (TNF receptor superfamily member 1A S homeolog): implicated via orthology, IEA based on TNFRSF1A (Hsa)

Identifier: DOID:0090018
Synonyms: autosomal dominant familial periodic fever; familial hibernian fever; FHF; FPF; hibernian fever; TNF receptor 1-associated periodic syndrome
Parent terms: is a autosomal dominant disease; is a autoinflammatory disease; is a Hereditary Autoinflammatory Diseases
